# Egln2

Organism: Mus musculus
Source: miEAA, miRTarBase mature

microRNAs (9):
mmu-let-7b-5p, mmu-miR-143-3p, mmu-miR-30e-5p, mmu-miR-329-3p, mmu-miR-338-3p, mmu-miR-362-3p, mmu-miR-425-5p, mmu-miR-489-3p, mmu-miR-667-3p
